# Zonular cataract

Organism: Homo sapiens
Source: Human Phenotype Ontology gene annotations

Zonular cataracts are defined to be cataracts that affect specific regions of the lens.

Genes with this phenotype in their diseases (7):
- GNPAT (glyceronephosphate O-acyltransferase): rhizomelic chondrodysplasia punctata type 2 (OMIM:222765, 1/1)
- GJA3 (gap junction protein alpha 3): cataract 14 multiple types (OMIM:601885)
- SLC2A1 (solute carrier family 2 member 1): Hereditary cryohydrocytosis with reduced stomatin (ORPHA:168577, occasional)
- CRYBA1 (crystallin beta A1): cataract 10 multiple types (OMIM:600881)
- CLPB (ClpB family mitochondrial disaggregase): 3-methylglutaconic aciduria, type VIIB (OMIM:616271, 1/5)
- HSF4 (heat shock transcription factor 4): cataract 5 multiple types (OMIM:116800)
- RECQL4 (RecQ like helicase 4): Rothmund-Thomson syndrome type 2 (OMIM:268400)

Further genes annotated to more specific terms (45):
ACADS, BEST1, BFSP1, CFAP410, CHMP4B, COL18A1, CRYBA4, CRYBB1, CRYBB2, CRYBB3, CRYGB, CRYGC, CRYGS, EFEMP1, FDXR, FTL, FYCO1, FZD5, GALK1, GJA1, GJA5, GJA8, HYAL2, IMPG2, KIAA1549,
LIM2, MAF, MIP, MVK, NF2, NHEJ1, NHS, NR2E3, NR6A1, OCRL, OPA3, PAK2, PANK4, PRG4, RTN4IP1, SEC23A, UBAP1L, VIM, WFS1, ZNF408

Identifier: HP:0010920
Parent terms: is a Cataract
Child terms with annotated genes: Punctate cataract (14); Lamellar cataract (7); Sutural cataract (8); Nuclear cataract (32); Cortical cataract (15)
